glandular epithelial cell development
Homo sapiens, miEAA, miRPathDB GO Biological process mature

microRNAs (6):
- hsa-miR-125a-5p
- hsa-miR-182-5p
- hsa-miR-203a-3p
- hsa-miR-34c-5p
- hsa-miR-4680-3p
- hsa-miR-744-5p
